Organism: Drosophila melanogaster
Source: Gene Ontology annotations
Aspect: cellular component
Evidence codes: IBA biological aspect of ancestor; IDA direct assay

Genes annotated directly (1):
- CCDC151 (Coiled-coil domain containing protein 151): is active in, IBA | located in, IDA PMID:24067530

GO term: ciliary tip
Part of the cilium where the axoneme ends. The ciliary tip has been implicated in ciliary assembly and disassembly, as well as signal transduction.
Identifier: GO:0097542
Synonyms: cilial tip; cilium tip; flagellar tip; flagellum tip
Parent terms: is a cellular anatomical structure; part of cilium
